Organism: Aspergillus nidulans FGSC A4
Source: Gene Ontology annotations
Aspect: biological process
Evidence codes: IBA biological aspect of ancestor

Genes annotated directly (2):
- ANIA_05611 (carbonic anhydrase canA): involved in, IBA
- AN1805: involved in, IBA

GO term: cellular response to carbon dioxide
Any process that results in a change in state or activity of a cell (in terms of movement, secretion, enzyme production, gene expression, etc.) as a result of a carbon dioxide (CO2) stimulus.
Identifier: GO:0071244
Parent terms: is a response to carbon dioxide; is a cellular response to oxygen-containing compound
